Organism: Homo sapiens
Source: Harmonizome dataset GO Biological Process Annotations 2015
Set type: biological process

Genes (8):
- ENPP1 (ectonucleotide pyrophosphatase/phosphodiesterase 1)
- GFPT1 (glutamine--fructose-6-phosphate transaminase 1)
- GRB10 (growth factor receptor bound protein 10)
- GSK3A (glycogen synthase kinase 3 alpha)
- GSK3B (glycogen synthase kinase 3 beta)
- INPP5K (inositol polyphosphate-5-phosphatase K)
- PASK (PAS domain containing serine/threonine kinase)
- SELENOS (selenoprotein S)

Set: negative regulation of glycogen biosynthetic process
Any process that stops, prevents, or reduces the frequency, rate or extent of the chemical reactions and pathways resulting in the formation of glycogen. (Gene Ontology, GO_0045719)
Link: http://amigo.geneontology.org/amigo/term/GO:0045719
